# alpha-actinin binding

Organism: Homo sapiens
Source: miEAA, miRPathDB GO Molecular function mature

microRNAs (1):
hsa-miR-138-5p
